Organism: Mus musculus
Source: DIANA-TarBase v9

Targets supported by HITS-CLIP (2):
Insr Irs1

microRNA: mmu-miR-3069-3p
